Organism: Mus musculus
Source: miEAA, miRTarBase mature

microRNAs (3):
mmu-miR-669a-3p mmu-miR-669a-3-3p mmu-miR-669o-3p

microRNA set: Wdfy3
